GO term: cocaine catabolic process
Species: Mus musculus
Database: Gene Ontology annotations
Description: The chemical reactions and pathways resulting in the breakdown of cocaine, an alkaloid obtained from the dried leaves of the shrub Erythroxylon coca. It is a cerebral stimulant and narcotic.
Identifier: GO:0050784
Synonyms: cocaine breakdown; cocaine catabolism; cocaine degradation
Parent terms: is a alkaloid catabolic process
Aspect: biological process
Evidence codes: ISO sequence orthology

Genes annotated directly: involved in, ISO (7):
- Ces2a (carboxylesterase 2A)
- Ces2b (carboxyesterase 2B)
- Ces2c (carboxylesterase 2C)
- Ces2e (carboxylesterase 2E)
- Ces2f (carboxylesterase 2F)
- Ces2g (carboxylesterase 2G)
- Ces2h (carboxylesterase 2H)
